host cell membrane
Pseudomonas aeruginosa PAO1, Gene Ontology annotations

Double layer of lipid molecules as it encloses host cells, and, in eukaryotes, many organelles; may be a single or double lipid bilayer; also includes associated proteins. The host is defined as the larger of the organisms involved in a symbiotic interaction.

Identifier: GO:0033644
Parent terms: is a host cell part
Child terms with annotated genes: host cell endomembrane system (2); host cell endoplasmic reticulum membrane (2); host outer membrane (1)
Aspect: cellular component
Evidence codes: EXP inferred from experiment; IEA electronic annotation

Genes annotated directly (4):
- popB (translocator protein PopB): located in, IEA
- PA1844 (hypothetical protein): located in, EXP PMID:21776080; IEA
- PA2774 (hypothetical protein): located in, EXP PMID:24589350; IEA
- PA3484 (hypothetical protein): located in, EXP PMID:21776080; IEA

Further genes annotated to more specific terms (3):
oprG, PA1510, pilA
